# regulation of transcription by RNA polymerase III

Organism: Homo sapiens
Source: Gene Ontology annotations
Aspect: biological process
Evidence codes: IEA electronic annotation; IMP mutant phenotype; ISS sequence or structural similarity; NAS non-traceable author statement; TAS traceable author statement

Any process that modulates the frequency, rate or extent of transcription mediated by RNA ploymerase III.

Genes annotated directly (9):
- ZNF345 (zinc finger protein 345): involved in, TAS PMID:9278146
- ZNF143 (zinc finger protein 143): involved in, TAS PMID:9566884; IEA
- POLR3C (RNA polymerase III subunit C): involved in, TAS PMID:9171375
- BRF2 (BRF2 general transcription factor IIIB subunit): involved in, IMP PMID:26638071
- ZNF76 (zinc finger protein 76): involved in, TAS PMID:9705341; IEA
- POLR3F (RNA polymerase III subunit F): involved in, NAS PMID:9171375
- POLR3G (RNA polymerase III subunit G): involved in, TAS PMID:9171375
- TENM1 (teneurin transmembrane protein 1): involved in, ISS
- DHX36 (DEAH-box helicase 36): involved in, IMP PMID:18279852

Further genes annotated to more specific terms (23):
- AR (androgen receptor)
- BAZ1B (bromodomain adjacent to zinc finger domain 1B)
- BDP1 (BDP1 general transcription factor IIIB subunit)
- CHD8 (chromodomain helicase DNA binding protein 8)
- DDX21 (DExD-box helicase 21)
- DEK (DEK proto-oncogene)
- ELL (elongation factor for RNA polymerase II)
- ERCC6 (ERCC excision repair 6, chromatin remodeling factor)
- ICE1 (interactor of little elongation complex ELL subunit 1)
- ICE2 (interactor of little elongation complex ELL subunit 2)
- INHBA (inhibin subunit beta A)
- MAF1 (MAF1 negative regulator of RNA polymerase III)
- MTOR (mechanistic target of rapamycin kinase)
- MYBBP1A (MYB binding protein 1a)
- MYO1C (myosin IC)
- NAB2 (NGFI-A binding protein 2)
- PRDX5 (peroxiredoxin 5)
- RPTOR (regulatory associated protein of MTOR complex 1)
- SETD5 (SET domain containing 5)
- SF3B1 (splicing factor 3b subunit 1)
- SMARCA5 (SNF2 related chromatin remodeling ATPase 5)
- TBP (TATA-box binding protein)
- ZC3H8 (zinc finger CCCH-type containing 8)

Identifier: GO:0006359
Synonyms: regulation of transcription from Pol III promoter; regulation of transcription from RNA polymerase III promoter
Parent terms: is a regulation of DNA-templated transcription
Regulates: regulates transcription by RNA polymerase III
Child terms with annotated genes: negative regulation of transcription by RNA polymerase III (4); positive regulation of transcription by RNA polymerase III (20)
